Organism: Homo sapiens
Source: Harmonizome
SNP-phenotype associations curated by ClinVar users from various sources

Pyruvate dehydrogenase E2 deficiency: DLAT
  Pyruvate dehydrogenase E2 deficiency is a very rare form of pyruvate dehydrogenase deficiency (PDHD, see this term) characterized by variable lactic acidosis and neurological dysfunction, mainly appearing during childhood. (Orphanet Rare Disease Ontology, Orphanet_79244)
Cardiac conduction defect, nonspecific: SCN1B, SCN5A
Atrial septal defect 2: GATA4
Alpha trait thalassemia: HBA2
Usher syndrome, type 1F: PCDH15
Mental retardation, autosomal dominant 12: ARID1B
Hypermethioninemia due to adenosine kinase deficiency: ADK
Spastic paraplegia 44, autosomal recessive: GJC2
Familial hypertrophic cardiomyopathy 2: TNNT2
Metachromatic leukodystrophy, adult type: ARSA
Epidermolysa bullosa simplex and limb girdle muscular dystrophy: PLEC
BLOOD GROUP--WALDNER TYPE: SLC4A1
Hereditary sensory and autonomic neuropathy type IIA: RETREG1, KIF1A, WNK1
Cerebellar ataxia, areflexia, pes cavus, optic atrophy and sensorinural hearing loss: ATP1A3
Autosomal recessive congenital ichthyosis 4B: ABCA12
Arthrogryposis, mental retardation, and seizures: SLC35A3
Spondylometaphyseal dysplasia with cone-rod dystrophy: PCYT1A
Advanced sleep phase syndrome, familial: PER2
Diamond-Blackfan anemia 11: RPL26
Palmoplantar keratoderma, nagashima type: SERPINB7
Progressive familial intrahepatic cholestasis 2: ABCB11
Question mark ears, isolated: EDN1
Mental retardation, autosomal recessive 45: FBXO31
Vitamin d hydroxylation-deficient rickets, type 1b: CYP2R1
Variegate porphyria: PPOX
Inflammatory bowel disease 25, autosomal recessive: IL10RB
Combined oxidative phosphorylation deficiency 8: AARS2
Retinal dystrophy, juvenile cataracts, and short stature syndrome: RDH11
Epidermolysis bullosa, junctional, localisata variant: COL17A1
Mental retardation, X-linked 96: SYP

Collection: ClinVar Gene-Phenotype Associations
